# arrest

Organism: Homo sapiens
Source: Harmonizome dataset GeneRIF Biological Term Annotations
Set type: biological term
Association: gene-biological term associations from literature-supported statements describing functions of genes
Measurement: association by literature curation

Genes (753):
VCP, VCAM1, AR, SLC25A5, DNMT3L, TOP2B, TGFB3, CLIC4, SSTR2, PHF1, FZR1, CDKN2C, MIR137, TXN, BUB1, LCP2, JAK3, JTB, DEGS1, CDC42, FYN, THOC1, TRIB3, MIR449B, SPATA17,
CDC14A, IL1B, TOP2A, SRSF11, WIF1, ITGB3, ARF1, GDF15, PPIA, SYK, PLA2G6, CFLAR, UHRF1, BMAL1, AURKA, MST1R, AZF1, SIRT1, ITGA6, PML, ITGAV, PRKCA, BMI1, LIMK2, CDCA2,
HDAC2, UCN, PARG, CRISP2, CEBPG, FAS, FASLG, PMAIP1, ACLY, ABCC2, MAPK9, NOTCH1, INSM1, TGFBR2, OSGIN1, FBXO2, UBR2, BRAF, ANXA1, S100A4, H19, XRCC5, HPN, MAD1L1, MIR155,
HGF, CTSB, DAB2IP, KLF6, RELA, CCR1, GSPT1, BIK, CDK1, MIR34A, ZMAT3, INHBB, PA2G4, SKP2, GRK2, DDX4, SETMAR, SELENOW, GSK3B, ACTB, CCNA2, MGMT, CHFR, UNG, CAMK2A,
TNFSF15, E2F4, HSPB1, USP26, APOBEC3A, KRT18, PRKCD, CDC25C, REXO2, WEE1, ID2, NUCLEOLIN, FANCD2, PPARA, MSH4, BMP4, MAP2K1, ZNF580, SMARCA4, BPY2B, HEPACAM, ODC1, BOLL, TBK1, RASSF1,
UBE2K, IFNA5, ORC1, RRN3, MAP2K4, DCN, MIR29C, USP7, PSMD14, PPARG, MCRS1, ERCC6, IFNA7, ZBTB5, STUB1, HRAS, POU2F1, CDC14B, PDS5B, ZAR1, ENO2, PLAAT3, ST8SIA1, IL1RN, MIR126,
MIR205, CLIC1, MAP3K11, IL24, CYP1A1, BTRC, CBX5, ING2, BCL10, TRO, IL18, SLC16A7, S100B, MAD2L1BP, VDR, CEBPB, IKBKB, CDK20, ETS1, MIR383, MIR129-2, BMP2, CLSPN, RRM2, SOD2,
HMGA1, TFAP2A, CREBBP, MCM4, ZWINT, BCL11B, PIK3CG, SELE, AGTR2, CDK2AP1, BCL2L11, RPRM, TUSC2, SHC1, AMD1, RASSF5, RPL29, IFNA4, TXNIP, PER2, DTL, CALM2, DIRAS3, NEK4, CCL2,
JUND, CTTN, MIR195, EIF4EBP1, TP73, CDK7, RB1, PLAUR, FADD, MALAT1, MIR192, AFP, SMARCA2, CD151, IFI44, CNR1, IFNA2, CDK6, PIK3R1, USP11, WDR77, CBL, BCL2, POLR2A, MOS,
SKAP1, CDC20, TNNT2, SASH1, KDM6A, MIRLET7C, KCNC4, AVP, VWF, SCN5A, USP22, APC, IFNA21, UBE2Q2, PTEN, NOTCH2, ATRIP, HIPK2, RASSF2, CEBPA, AURKB, IGFBP3, SPART, MIR302A, CDC42EP2,
PIK3CA, TCF7L2, GAS6, NOS2, ARHGAP1, PRDM9, MAPT, IP6K2, SNRPE, CELF1, RB1CC1, LATS1, UBE3A, SGO1, BAX, CDKN1C, PRL, STAT3, FBXO31, ATP1A1, HOXB7, BLM, CDKN2D, NOCT, MAPK12,
DRG2, SNCA, PTGS2, PARP1, CALM1, GCAT, THBS1, ESR1, HES1, BNIPL, STK11, IRF4, IFI16, AGPS, FOXE3, COL18A1, IFNA1, CNR2, IER3, DEFB4A, MAPK3, MIR15A, GMNN, CDK2, RAD9A,
CD38, MAPK13, PIK3C3, AKT1, JAG1, ETS2, MFN2, PERP, NEK7, YBX1, KITLG, CAMK2N1, TP63, GSTP1, ASAH1, ACRBP, NPM1, UCN2, SGTA, CDK4, FOS, TBCA, EZH2, MLH1, SIRT6,
ERP29, GHSR, IFNA6, E2F7, CHEK1, RFX2, TERT, HDAC1, TLX1, CRHR2, RECQL4, RECQL5, BAMBI, TLX3, CXCR4, HSPA1A, MAPK14, GNAS, SMYD3, MIB1, ARNT, E2F1, SFN, HIC1, DKC1,
TPTE2, MPG, ROCK1, IL10, MXD3, ZBTB49, MIR210, DUSP5, ACVR1C, AXIN1, LATS2, BRCA1, SOX9, KCNIP3, FOXO1, COMT, NOTCH4, RAG2, TNFSF13, SMPD3, KPNB1, GADD45GIP1, GPER1, MLH3, MIR16-1,
HOXC13, IFNA10, CHEK2, ALOX5, NFKB1, PTTG1, MAPK1, APOE, RUVBL2, CXCL8, CNOT6L, STAT1, PF4, MIR99A, PIN1, IGF1R, ILK, PKMYT1, EPOR, RANBP2, PDZK1IP1, CCN2, UBE2D3, XBP1, F2,
CDKN2A, GAS5, PPP2R1A, TNFSF10, YAP1, CNOT6, RUNX1T1, GJA1, GAS1, REV3L, NPPA, CEP55, STIM1, AIM2, AHR, TK1, ADRA1A, CUL4A, NEK2, E4F1, SLC16A1, FGF7, EP300, CCNI, FLCN,
TERC, DDB1, CUEDC2, KLF10, ING4, SMAD3, SYCP3, RASGRF1, RUNX3, BTG2, RARB, ZNHIT1, RHOA, RPL23, JUN, SSH2, RELB, STMN1, BIRC7, POLH, SMAD1, IFNA17, CCNH, TGFB1, KAT6A,
MIRLET7A1, PRMT1, NAA10, ALOX15, CUL4B, SKIL, PHB1, BAK1, IFNA8, FOXN3, CDC23, KLF4, HOXA9, TARDBP, ATM, SEPTIN12, SMAD5, CCNG1, ADRA1D, PCDH10, XPO1, NBN, DUSP6, MAP3K5, ANPEP,
MAP3K7, C6orf89, ELAVL1, EGLN2, PDCD5, CDT1, NRG1, IL2, NEFL, CDKN2AIP, TNF, PRKDC, CDKN2B, SP1, ITGAL, MDM4, BCL6, TOP1, ECT2, RAG1, CDC25A, ERBB2, LTF, JAK2, HIF1A,
PPM1D, NRF1, ACHE, CXCL12, FHIT, BAG3, SPP1, CSK, ATP2B1, USP42, IGFBP1, SECISBP2, LNX1, NEWENTRY, TIMP1, PTK2, ASCL2, UBE2C, UHRF2, GPC5, FASTKD4, GADD45A, NR5A2, KNTC1, PLK3,
RPL37, CLU, STARD9, GNAQ, CX3CL1, HSPA4, INSR, FOXM1, PRTN3, SRP9, HSPB8, ETV6, ENO1, EDNRB, SPARC, PRDX6, CRKL, KAT5, MIF, NODAL, HDAC6, FOXO3, TP53, ACER1, RPS27A,
DDB2, DNAJB6, ICAM1, PPM1B, KRAS, ALDH1L1, HSP90AA1, GSTA2, CCL5, PLOD3, PVR, IFNA14, EGFR, TRPV5, RAC1, AMBP, TTK, RPL11, PCNA, ELANE, LGI1, MDM2, RUNX1, IFNA13, MCPH1,
ZG16B, TAF5L, BHLHE40, MNAT1, TMPO, MADCAM1, MAD2L1, MIR21, GAPDH, TMEM131L, H2AX, RDH10, CTNNB1, MIR93, KHDRBS1, ABL1, OSM, CSNK2A1, KAT2B, CAST, SERPINE1, GADD45G, RXRB, EPHA2, PRDM5,
MIR139, PPP1R13B, PPP1R15A, SPRY2, CAD, CCDC6, SOX2, TPR, GRIN2A, RBL1, TCF21, PAK4, CDKN1A, MIR133A1, GADD45B, BUB3, F11R, MIR449A, KMT5A, MECOM, DCAF1, KIF20A, MAP1S, DNMT1, SMARCB1,
YPEL3, HSPA5, CDY2A, ORAI1, CCND3, MAN2C1, BPY2C, NRAS, MAZ, PARP2, ENTPD5, BMP6, ATF3, KCNJ2, UBR5, CAV1, ITGB1, CCND1, SF3B2, CIP2A, IL6, SRSF1, MAP4K1, POU3F2, ALDH1A1,
ESR2, BCL2L1, EBF3, DDR2, DDIT3, ITGA3, DIDO1, MAGEA4, MAPK8, KCNQ1, FBXW7, ZBTB2, DKK1, TP53BP1, CENPE, LMNA, SMAD7, MUC1, BPY2, FMN2, CDH1, PRKAB1, HNRNPC, MEN1, CCNA1,
TRPV6, DESI2, PRF1, RAD17, RBL2, HMOX1, RPTOR, RPS6KB1, RBX1, ZRANB3, FUBP1, BIRC5, DDX3Y, MECP2, NFKB2, MTOR, RECQL, DNAJC3, RAD51C, COMMD7, CDC25B, PGR, FLNA, KIF23, MYCN,
PRDX4, MAP2, MUS81, MIR503, FMR1, MIR424, ZW10, HLA-G, CDKN1B, PLK1, IL1A, CASP2, IRF1, FBXO5, FOXA2, CPD, EIF4G1, RTN4, WRN, MYC, MMP9, EGR1, AKR1C3, REV1, SUMO1,
CCNE2, MITF, MOV10L1, MAGEA2, DDX6, HSPA8, HYAL1, STAT5B, CASP3, RARA, CCNE1, ATR, WNT1, AGTR1, CRABP2, INHA, CNTROB, CSE1L, RPL26, PADI4, NEK6, SRP14, PPP4C, DYSF, AZU1,
MAP3K20, RAN, CCNB1
